# Galactosylceramide (d18:1/18:1(9Z))

Organism: Homo sapiens
Source: Harmonizome dataset HMDB Metabolites of Enzymes
Set type: metabolite
Association: protein-metabolite associations by manual literature curation
Measurement: association by literature curation

Genes (68):
UGCG, PIGX, CD1B, CD1D, GLA, ARSA, GBA2, ASAH1, CD1C, PIGS, PLEKHA8P1, ACER2, B3GALT5, PIGQ, PIGZ, PIGF, CD1E, ASAH2B, CD1A, CERT1, PIGA, GBGT1, PIGB, B4GALT6, KLRB1,
PIGW, ARSL, CERS1, ARSD, ENPP7, PIGL, ACER1, GM2A, GBA1, ABCA7, PIGG, NPC2, PIGV, SMPD2, SMPD3, PIGO, CPTP, PIGU, GALC, PIGT, NEU1, PIGK, PIGY, ASAH2, NEU2,
B3GNT5, PLEKHA8, PIGM, GPAA1, NEU4, PIGN, SMPD1, PIGP, PIGH, UGT8, CERS5, GLTPD2, PIGC, SMPD4, LBP, GLTP, GAL3ST1, A4GALT

Link: http://www.hmdb.ca/metabolites/HMDB10714
